abnormal innervation pattern to muscle
Mus musculus (genes given as human orthologs), Harmonizome dataset MPO Gene-Phenotype Associations

any changes in the placement, morphology or number of sensory, sympathetic or motor nerves to targets in muscle (Mammalian Phenotype Ontology, MP_0001052)

Link: http://www.informatics.jax.org/searches/Phat.cgi?id=MP:0001052
Set type: phenotype
Association: gene-phenotype associations from phenotyping studies of knockout mice
Measurement: association by various assays depending on phenotype

Genes (27):
- SCYL1 (SCY1 like pseudokinase 1)
- DOK7 (docking protein 7)
- ECEL1 (endothelin converting enzyme like 1)
- GARS1 (glycyl-tRNA synthetase 1)
- EEF1A2 (eukaryotic translation elongation factor 1 alpha 2)
- RET (ret proto-oncogene)
- EPHA4 (EPH receptor A4)
- GFRA1 (GDNF family receptor alpha 1)
- UNC5C (unc-5 netrin receptor C)
- CHRNG (cholinergic receptor nicotinic gamma subunit)
- CACNA1S (calcium voltage-gated channel subunit alpha1 S)
- ERBB2 (erb-b2 receptor tyrosine kinase 2)
- IGHMBP2 (immunoglobulin mu DNA binding protein 2)
- ETV1 (ETS variant transcription factor 1)
- CHRNA1 (cholinergic receptor nicotinic alpha 1 subunit)
- NTF3 (neurotrophin 3)
- GDNF (glial cell derived neurotrophic factor)
- NTF4 (neurotrophin 4)
- LMNB1 (lamin B1)
- CHAT (choline O-acetyltransferase)
- CLIP3 (CAP-Gly domain containing linker protein 3)
- MUSK (muscle associated receptor tyrosine kinase)
- TOP2B (DNA topoisomerase II beta)
- NGFR (nerve growth factor receptor)
- ETV4 (ETS variant transcription factor 4)
- AGRN (agrin)
- CLP1 (cleavage factor polyribonucleotide kinase subunit 1)
